Organism: Homo sapiens
Source: miEAA, NPInter precursor

microRNAs (1):
- hsa-mir-448

microRNA set: NONHSAG021721
